microRNA set: EDEM1
Species: Homo sapiens
Database: miEAA, NPInter mature

microRNAs (49):
hsa-miR-100-5p hsa-miR-1252-5p hsa-miR-125a-3p hsa-miR-125b-1-3p hsa-miR-125b-5p hsa-miR-1279 hsa-miR-1301-3p hsa-miR-135a-3p hsa-miR-139-3p hsa-miR-181c-3p hsa-miR-188-3p hsa-miR-204-5p hsa-miR-211-5p hsa-miR-223-3p hsa-miR-25-3p hsa-miR-27a-3p hsa-miR-27b-3p hsa-miR-301a-3p hsa-miR-301b-3p hsa-miR-302c-3p hsa-miR-3143 hsa-miR-3163 hsa-miR-3169 hsa-miR-32-3p hsa-miR-323a-3p
hsa-miR-330-3p hsa-miR-363-3p hsa-miR-367-3p hsa-miR-4276 hsa-miR-4282 hsa-miR-4287 hsa-miR-4319 hsa-miR-454-3p hsa-miR-455-3p hsa-miR-491-3p hsa-miR-513a-3p hsa-miR-518a-3p hsa-miR-527 hsa-miR-544b hsa-miR-562 hsa-miR-570-3p hsa-miR-582-3p hsa-miR-618 hsa-miR-655-3p hsa-miR-874-3p hsa-miR-92a-1-5p hsa-miR-92b-3p hsa-miR-935 hsa-miR-96-5p
